MP_MICROGNATHIA
Mus musculus, MSigDB 2026.2.Mm, Mammalian Phenotype Ontology

abnormally reduced size of the jaws, especially of the mandible

Exact source: MP:0002639

Members (69):
- Ap2b1 (adaptor-related protein complex 2, beta 1 subunit)
- Atmin (ATM interactor)
- Atr (ataxia telangiectasia and Rad3 related)
- Cacna1s (calcium channel, voltage-dependent, L type, alpha 1S subunit)
- Ccdc39 (coiled-coil domain containing 39)
- Cep290 (centrosomal protein 290)
- Cplane1 (ciliogenesis and planar polarity effector 1)
- Cplane2 (ciliogenesis and planar polarity effector 2)
- Cyp26b1 (cytochrome P450, family 26, subfamily b, polypeptide 1)
- Cyp51 (cytochrome P450, family 51)
- Dctn5 (dynactin 5)
- Dhrs3 (dehydrogenase/reductase 3)
- Dlx5 (distal-less homeobox 5)
- Dnah11 (dynein, axonemal, heavy chain 11)
- Dnah5 (dynein, axonemal, heavy chain 5)
- Dnai1 (dynein axonemal intermediate chain 1)
- Dock1 (dedicator of cytokinesis 1)
- Dph1 (diphthamide biosynthesis 1)
- Drc1 (dynein regulatory complex subunit 1)
- Dvl3 (dishevelled segment polarity protein 3)
- Dync2h1 (dynein cytoplasmic 2 heavy chain 1)
- Ednra (endothelin receptor type A)
- Fbln1 (fibulin 1)
- Fbn2 (fibrillin 2)
- Fras1 (Fraser extracellular matrix complex subunit 1)
- Gata3 (GATA binding protein 3)
- Ift25 (intraflagellar transport 25)
- Ift27 (intraflagellar transport 27)
- Itgb1 (integrin beta 1 (fibronectin receptor beta))
- Kat6a (K(lysine) acetyltransferase 6A)
- Lmna (lamin A)
- Lrp2 (low density lipoprotein receptor-related protein 2)
- Megf8 (multiple EGF-like-domains 8)
- Mks1 (MKS transition zone complex subunit 1)
- Mmp21 (matrix metallopeptidase 21)
- Myh10 (myosin, heavy polypeptide 10, non-muscle)
- Nabp2 (nucleic acid binding protein 2)
- Otulin (OTU deubiquitinase with linear linkage specificity)
- Otx2 (orthodenticle homeobox 2)
- Pdgfrb (platelet derived growth factor receptor, beta polypeptide)
- Pgap1 (post-GPI attachment to proteins 1)
- Pibf1 (progesterone immunomodulatory binding factor 1)
- Pigv (phosphatidylinositol glycan anchor biosynthesis, class V)
- Pitx1 (paired-like homeodomain transcription factor 1)
- Pkd1 (polycystin 1, transient receptor potential channel interacting)
- Plxnd1 (plexin D1)
- Prdm16 (PR domain containing 16)
- Prickle1 (prickle planar cell polarity protein 1)
- Ptk7 (PTK7 protein tyrosine kinase 7)
- Qsox1 (quiescin Q6 sulfhydryl oxidase 1)
- Robo1 (roundabout guidance receptor 1)
- Satb2 (special AT-rich sequence binding protein 2)
- Sc5d (sterol-C5-desaturase)
- Sh3pxd2b (SH3 and PX domains 2B)
- Six1 (sine oculis-related homeobox 1)
- Slc27a4 (solute carrier family 27 (fatty acid transporter), member 4)
- Smarca4 (SWI/SNF related, matrix associated, actin dependent regulator of chromatin, subfamily a, member 4)
- Sox9 (SRY (sex determining region Y)-box 9)
- Sufu (SUFU negative regulator of hedgehog signaling)
- Tbx1 (T-box 1)
- Tgds (TDP-glucose 4,6-dehydratase)
- Tmem216 (transmembrane protein 216)
- Trappc10 (trafficking protein particle complex 10)
- Trp53bp2 (transformation related protein 53 binding protein 2)
- Trps1 (transcriptional repressor GATA binding 1)
- Wnt5a (WNT family member 5A)
- Zfp366 (zinc finger protein 366)
- Zic5 (zinc finger protein of the cerebellum 5)
- Zmpste24 (zinc metallopeptidase, STE24)
